# diphthamide

Organism: Homo sapiens
Source: DSigDB
Evidence: text mining of abstracts

Genes named with it (3):
- EDNRA (endothelin receptor type A): PMID 20659495, 23971743, 21203470, 22509046, 23486472
- DPH5 (diphthamide biosynthesis 5): PMID 20873788, 20873788, 23486472, 23468660, 23468660, 23645155
- EEF2 (eukaryotic translation elongation factor 2): PMID 22188241, 24739148, 22869748, 21624055, 20659495, 20659495
